Organism: Xenopus tropicalis
Source: Gene Ontology annotations
Aspect: molecular function
Evidence codes: IEA electronic annotation

Genes annotated directly (1):
- aldh7a1: enables, IEA

GO term: L-aminoadipate-semialdehyde dehydrogenase [NAD(P)+] activity
Catalysis of the reaction: (S)-2-amino-6-oxohexanoate + NAD(P)+ + H2O = L-2-aminoadipate + NAD(P)H + 2 H+.
Identifier: GO:0004043
Synonyms: L-aminoadipate-semialdehyde dehydrogenase activity
Parent terms: is a aldehyde dehydrogenase [NAD(P)+] activity
